Mature adipocyte, Peripheral blood
Homo sapiens, CellMarker 2.0

Papers: Exosomal linc-ROR mediates crosstalk between cancer cells and adipocytes to promote tumor growth in pancreatic cancer. Molecular therapy. Nucleic acids 2021 (PMID 34513308)
Tissue: Peripheral blood
Condition: normal

Marker genes (3):
- LIPE (lipase E, hormone sensitive type): reported as HSL; experiment (PMID 34513308)
- PPARγ: experiment (PMID 34513308)
- SLC2A4 (solute carrier family 2 member 4): reported as GLUT4; experiment (PMID 34513308)
